PD182506
Homo sapiens, Probes & Drugs

Targets (5):
- ADRA2B (adrenoceptor alpha 2B): biochemical pActivity 5.5
- HTR2C (5-hydroxytryptamine receptor 2C): biochemical pActivity 6.85
- HTR2A (5-hydroxytryptamine receptor 2A): biochemical pActivity 6.58
- ADRA2A (adrenoceptor alpha 2A): biochemical pActivity 5.5
- ADRA2C (adrenoceptor alpha 2C): biochemical pActivity 5.5
